Organism: Rattus norvegicus (genes given as human orthologs)
Source: Harmonizome dataset MoTrPAC Rat Endurance Exercise Training
Set type: tissue sample
Association: gene-tissue sample association by differential expression of gene across tissue samples
Measurement: gene expression by RNA-seq

High expression (4):
- MYL6 (myosin light chain 6)
- DCUN1D2 (defective in cullin neddylation 1 domain containing 2)
- RAB25 (RAB25, member RAS oncogene family)
- PAK2 (p21 (RAC1) activated kinase 2)

Low expression (6):
- DDX3X (DEAD-box helicase 3 X-linked)
- ERBB3 (erb-b2 receptor tyrosine kinase 3)
- BPNT2 (3'(2'), 5'-bisphosphate nucleotidase 2)
- ST6GALNAC4 (ST6 N-acetylgalactosaminide alpha-2,6-sialyltransferase 4)
- SLC36A4 (solute carrier family 36 member 4)
- ZYG11B (zyg-11 family member B, cell cycle regulator)

Gene list: t59-kidney_female_2w
rat tissue sample identified by [tissue]_[sex]_[age in weeks] (Molecular Transducers of Physical Activity Consortium)
